Relations of Homo sapiens BATF2 in curated interaction databases, through Pathway Commons

BATF2 interacts with ATF4 (IntAct/BioGRID) [PMID 23661758]; ATXN1 (IntAct/BioGRID/HPRD) [PMID 16713569]; BACH1 (IntAct) [PMID 35914814]; C2orf88 (IntAct/BioGRID) [PMID 21988832]; CEBPA (IntAct/BioGRID) [PMID 23661758]; CEBPE (IntAct/BioGRID) [PMID 23661758]; CEBPG (IntAct/BioGRID) [PMID 23661758]; DAZAP2 (IntAct/BioGRID/HPRD) [PMID 16189514, 19060904]; DBP (IntAct/BioGRID) [PMID 23661758]; DDIT3 (IntAct/BioGRID) [PMID 23661758]; DEDD (IntAct/BioGRID) [PMID 21988832]; EPAS1 (BioGRID) [PMID 23661758]; FOXH1 (IntAct/BioGRID) [PMID 32296183]; FOXI1 (IntAct/BioGRID) [PMID 32296183]; GPSM3 (IntAct/BioGRID) [PMID 32296183]; HLA-C (IntAct/BioGRID) [PMID 21988832]; HLF (IntAct) [PMID 23661758]; HOXA1 (IntAct/BioGRID) [PMID 32296183]; JUN (IntAct/DIP/BioGRID) [PMID 19074269, 23661758]; JUNB (IntAct/BioGRID) [PMID 21988832, 23661758]; KAT2A (IntAct/BioGRID) [PMID 21988832]; KRT34 (IntAct/BioGRID) [PMID 32296183]; MAFF (IntAct/BioGRID) [PMID 23661758]; MKRN3 (IntAct/BioGRID) [PMID 32296183]; PPP1R16A (IntAct/BioGRID) [PMID 32296183].
BATF2 interacts with PROP1 (IntAct/BioGRID) [PMID 32296183]; RELA (IntAct/BioGRID) [PMID 21988832]; RIGI (BioGRID) [PMID 32513696]; SPAG8 (IntAct/BioGRID) [PMID 32296183]; VENTX (IntAct/BioGRID) [PMID 32296183]; YTHDF1 (IntAct/BioGRID) [PMID 32296183].
BATF2 is in a complex with ATF4 (IntAct) [PMID 14681455, 23661758, 28186491, 28566324]; CEBPA (IntAct) [PMID 14681455, 23661758, 28186491]; CEBPE (IntAct) [PMID 14681455, 23661758, 28186491]; CEBPG (IntAct) [PMID 14681455, 23661758, 28186491]; DBP (IntAct) [PMID 14681455, 23661758, 28186491]; DDIT3 (IntAct) [PMID 14681455, 23661758, 28186491]; HLF (IntAct) [PMID 14681455, 23661758, 28186491]; JUN (IntAct) [PMID 14681455, 23661758, 28186491]; JUNB (IntAct) [PMID 14681455, 23661758, 28186491]; MAFF (IntAct) [PMID 14681455, 23661758, 28186491].